# dnadependent

Organism: Homo sapiens
Source: Harmonizome dataset GeneRIF Biological Term Annotations
Set type: biological term
Association: gene-biological term associations from literature-supported statements describing functions of genes
Measurement: association by literature curation

Genes (45):
- TP53 (tumor protein p53)
- ZIC2 (Zic family zinc finger 2)
- IRF1 (interferon regulatory factor 1)
- ESR1 (estrogen receptor 1)
- RAD54B (RAD54 homolog B)
- XRCC6 (X-ray repair cross complementing 6)
- ZNF639 (zinc finger protein 639)
- ETS1 (ETS proto-oncogene 1, transcription factor)
- XRCC4 (X-ray repair cross complementing 4)
- ATM (ATM serine/threonine kinase)
- ATF4 (activating transcription factor 4)
- DCLRE1C (DNA cross-link repair 1C)
- TERF2IP (TERF2 interacting protein)
- XRCC5 (X-ray repair cross complementing 5)
- ERN1 (endoplasmic reticulum to nucleus signaling 1)
- AKT1 (AKT serine/threonine kinase 1)
- TERF1 (telomeric repeat binding factor 1)
- TERF2 (telomeric repeat binding factor 2)
- SIRT6 (sirtuin 6)
- DNA2 (DNA replication helicase/nuclease 2)
- PLK1 (polo like kinase 1)
- RIPK1 (receptor interacting serine/threonine kinase 1)
- ATR (ATR checkpoint kinase)
- CDKN1A (cyclin dependent kinase inhibitor 1A)
- PPP6R1 (protein phosphatase 6 regulatory subunit 1)
- PARP1 (poly(ADP-ribose) polymerase 1)
- AR (androgen receptor)
- POLG2 (DNA polymerase gamma 2, accessory subunit)
- PGR (progesterone receptor)
- AIRE (autoimmune regulator)
- EP300 (EP300 lysine acetyltransferase)
- ZBP1 (Z-DNA binding protein 1)
- FBH1 (F-box DNA helicase 1)
- LEF1 (lymphoid enhancer binding factor 1)
- RECQL4 (RecQ like helicase 4)
- KIR2DL4 (killer cell immunoglobulin like receptor, two Ig domains and long cytoplasmic tail 4)
- SOX9 (SRY-box transcription factor 9)
- H1-1 (H1.1 linker histone, cluster member)
- TOP2A (DNA topoisomerase II alpha)
- PTHLH (parathyroid hormone like hormone)
- CHD9 (chromodomain helicase DNA binding protein 9)
- PRKDC (protein kinase, DNA-activated, catalytic subunit)
- H2AX (H2A.X variant histone)
- NCOA6 (nuclear receptor coactivator 6)
- LIG4 (DNA ligase 4)
